Gabapentin
Homo sapiens, Harmonizome dataset DrugBank Drug Targets

Link: http://www.drugbank.ca/drugs/DB00996
Set type: drug
Association: protein-drug associations by manual literature curation
Measurement: association by literature curation

Genes (12):
GRIN2D ADORA1 GRIN3A GRIN2C CACNA1B BCAT1 CACNA2D1 GRIN2B GRIN3B GRIN1 GRIN2A CACNA2D2
